Organism: Saccharomyces cerevisiae S288C
Source: Gene Ontology annotations
Aspect: molecular function
Evidence codes: NAS non-traceable author statement

Complexes and other annotated entities (1):
- Cleavage and polyadenylation specificity factor complex: enables, NAS PMID:18971324

GO term: RNA endonuclease activity producing 3'-phosphomonoesters, hydrolytic mechanism
Catalysis of the hydrolysis of ester linkages within ribonucleic acids by creating internal breaks to yield 3'-phosphomonoesters.
Identifier: GO:0016892
Synonyms: endoribonuclease activity, producing 3'-phosphomonoesters; endoribonuclease activity, producing other than 5'-phosphomonoesters
Parent terms: is a RNA endonuclease activity; is a hydrolase activity, acting on ester bonds
